# Nerve Sheath Neoplasms

Organism: Homo sapiens
Source: Comparative Toxicogenomics Database

Marker or mechanism genes (6):
- NF1 (neurofibromin 1): PMID 20176786, 25240281
- EED (embryonic ectoderm development): PMID 25240281
- CDKN2A (cyclin dependent kinase inhibitor 2A): PMID 25240281
- TP53 (tumor protein p53): PMID 20176786
- SUZ12 (SUZ12 polycomb repressive complex 2 subunit): PMID 25240281, 25305755
- FOXR2 (forkhead box R2): PMID 23685747

Identifier: MESH:D018317
